olfactory behavior
Rattus norvegicus, Gene Ontology annotations

The behavior of an organism in response to an odor.

Identifier: GO:0042048
Synonyms: behavioral response to scent; behavioral response to smell; behavioural response to odour; behavioural response to scent; behavioural response to smell; olfactory behaviour
Parent terms: is a chemosensory behavior
Child terms with annotated genes: olfactory learning (5)
Aspect: biological process
Evidence codes: IEA electronic annotation; IEP expression pattern; ISO sequence orthology

Genes annotated directly (6):
- Lmx1b (LIM homeobox transcription factor 1 beta): acts upstream of, ISO | involved in, IEA
- Lmx1a (LIM homeobox transcription factor 1 alpha): acts upstream of, ISO | involved in, IEA
- Wfs1 (wolframin ER transmembrane glycoprotein): involved in, IEP PMID:11958857
- Gucy2d (guanylate cyclase 2D): involved in, ISO
- Shank1 (SH3 and multiple ankyrin repeat domains 1): involved in, IEA; ISO
- Cfap69 (cilia and flagella associated protein 69): involved in, ISO

Genes annotated directly: acts upstream of or within, ISO (5):
- Chd7 (chromodomain helicase DNA binding protein 7)
- Atp6v1b1 (ATPase H+ transporting V1 subunit B1)
- Ubr3 (ubiquitin protein ligase E3 component n-recognin 3)
- Gjb4 (gap junction protein, beta 4)
- Bbs1 (Bardet-Biedl syndrome 1)

Further genes annotated to more specific terms (4):
- Adcy3 (adenylate cyclase 3)
- Drd4 (dopamine receptor D4)
- Grin1 (glutamate ionotropic receptor NMDA type subunit 1)
- Tpbg (trophoblast glycoprotein)
